negative regulation of activation-induced cell death of T cells
Gallus gallus, Gene Ontology annotations

Any process that stops, prevents, or reduces the frequency, rate or extent of activation-induced cell death of T cells.

Identifier: GO:0070236
Synonyms: down regulation of activation-induced cell death of T cells; down-regulation of activation-induced cell death of T cells; downregulation of activation-induced cell death of T cells; negative regulation of activation-induced cell death of T lymphocytes; negative regulation of activation-induced cell death of T-cells; negative regulation of activation-induced cell death of T-lymphocytes
Parent terms: is a negative regulation of immune system process; is a negative regulation of T cell apoptotic process; is a regulation of activation-induced cell death of T cells
Regulates: negatively regulates activation-induced cell death of T cells
Aspect: biological process
Evidence codes: IBA biological aspect of ancestor; IEA electronic annotation

Genes annotated directly (3):
- FADD (Fas associated via death domain): involved in, IEA
- A0A8V0YP46: involved in, IBA
- TSC22D4 (TSC22 domain family member 4): involved in, IBA
